MYBL1 (MYB proto-oncogene like 1)
Homo sapiens, TFLink, small- and large-scale evidence

Targets (234):
ACIN1, ACY1, AJUBA, ALDOA, ALG2, AMN, ANAPC5, ANKRD13C, ANKRD13C-DT, ANP32E, AREL1, ARHGAP5, ARHGDIG, ARRDC1, ATF7, ATF7-NPFF, ATM, BCL2, BLOC1S2, BMP4, BRIX1, C14orf119, C18orf54, C2CD3, CALN1,
CAMK2D, CANX, CBX3, CCDC66, CCND2, CCNT1, CCT2, CD34, CDC26, CDCA3, CDK4, CDKN1B, CENPC, CENPF, CFTR, CHD1, CLDN4, CLDN7, CLN5, CNGA4, CNOT9, COQ8B, COX17, COX4I1, CSTF3,
DCAF11, DCAF16, DDR1, DEDD, DEDD2, DGKA, DHRS2, DHRS7B, EEF1AKMT3, EIF3B, EIF4G2, EMC1, ENPP3, ERC1, ERCC5, ESR2, FADS2, FAM114A2, FCF1, FEN1, FXYD5, GADD45B, GDAP2, GDPD1, GNL3,
GOSR1, GRB2, GSTCD, GTF3C2, H4C1, HADHA, HADHB, HDAC7, HEXB, HNRNPA1, HNRNPA2B1, HNRNPUL1, HOXD3, HSP90AB1, IFT74, INTS12, INTS2, ISG20, ITFG2, JCAD, KBTBD2, KIF9, KLHL22, KRT18, KRT8,
KSR2, LARP4, LCK, LDAH, LETMD1, LIG1, LRRC46, LRSAM1, LTA4H, LZTS2, MARCHF9, MARS1, MCRS1, MED22, MED23, MICOS13, MOV10, MPI, MRPL10, MRPL33, MRPS27, MSL2, MTPAP, MTSS1, MYG1,
MYL6, MYL6B, MYO9A, NACA, NCAPG, NDUFS8, NECAP1, NFIX, NKIRAS1, NME1, NME2, NOP2, NPAT, NR2C2AP, NUCLEOLIN, NUP155, ORMDL1, PABIR1, PAN2, PAPOLA, PBRM1, PDE4A, PFDN5, PHF5A, PKM,
PLAA, PMEL, PMS1, PNPLA8, POLDIP3, POLR3B, POP4, POP5, PPP1R12A, PPP1R18, PPP3CA, PREPL, PRPF4, PSRC1, PTEN, PTPN13, RAB11A, RAB5B, RAD1, RAD52, RBM34, RCHY1, RGS9, RNF121, RPA3,
RPL12, RPL15, RPL27A, RPL7A, RPLP0, RPS6, SDR39U1, SEC61B, SEH1L, SENP8, SERF2, SGTB, SH3RF2, SH3TC2, SLC52A3, SLC7A6OS, SNRPB, SNX8, SP8, SPPL3, SPRED1, STARD6, STT3A, SYNGAP1, TFAP2A,
THAP5, THAP6, TINAGL1, TMBIM4, TMEM168, TMEM184A, TMEM248, TMEM258, TMTC2, TMUB2, TNS2, TOB2, TPM3, TRMT11, TSC22D3, UBC, UBE2I, UFSP1, USP3, USP42, USP5, VPS41, WARS2, WDR89, YWHAG,
ZBED5, ZBTB35, ZDHHC17, ZMPSTE24, ZNF526, ZNF561, ZNF683, ZSCAN22, ZSWIM9
